transferrin receptor binding
Gallus gallus, Gene Ontology annotations

Binding to a transferrin receptor.

Identifier: GO:1990459
Parent terms: is a signaling receptor binding
Aspect: molecular function
Evidence codes: IEA electronic annotation

Genes annotated directly: enables, IEA (6):
CD81, LOC101751669, A0A8V0YXK2, SNX4, RGMA, SNX1
